PD218941
Homo sapiens, Probes & Drugs

Targets (8):
- BLANDM-1: biochemical pActivity 6.24
- HDAC1 (histone deacetylase 1): biochemical pActivity 4.37
- HDAC4 (histone deacetylase 4): biochemical pActivity 4.15
- HDAC5 (histone deacetylase 5): biochemical pActivity 4.46
- HDAC6 (histone deacetylase 6): biochemical pActivity 6.82
- HDAC7 (histone deacetylase 7): biochemical pActivity 4.54
- HDAC8 (histone deacetylase 8): biochemical pActivity 5.48
- HDAC9 (histone deacetylase 9): biochemical pActivity 4.33
